Organism: Homo sapiens
Source: Probes & Drugs

Targets (4):
- PTGER4 (prostaglandin E receptor 4): agonist; biochemical pActivity 9.42; cellular pActivity 9.42
- KCNH2 (potassium voltage-gated channel subfamily H member 2): cellular pActivity 4.59
- PTGER2 (prostaglandin E receptor 2): cellular pActivity 5.22
- PTGER3 (prostaglandin E receptor 3): cellular pActivity 6.59

Compound: KMN-159
